Organism: Homo sapiens
Source: SynGO expert annotations, shown on human orthologs

Genes annotated directly (1):
- RNF216 (ring finger protein 216): (Cultured neurons, RNAi / shRNA, Antibody, Whole-cell patch clamp) PMID 24945773

Synaptic term: protein catabolic process, modulating synaptic transmission
Identifier: GO:0099546
Parent terms: under metabolism
